Drugs and their targets in the Therapeutic Target Database (DSigDB)
Organism: Homo sapiens

CHEMBL359724: inhibitor of TGFBR1
L-m-Tyrosine: inhibitor of TH
L-tyrosine: drug s of TH
L-phenylalanine: drug s of TH
Racemetirosine: drug s of TH
L-thyroxine: antagonist of THRA; drug s of THRA
liothyronine: antagonist of THRA; drug s of THRA
2-hexylphenyl acrylate: inhibitor of THRB
CHEMBL237241: inhibitor of THRB
1-(4-hexylphenyl)prop-2-en-1-one: inhibitor of THRB
GC 24: inhibitor of THRB
SureCN4899221: inhibitor of THRB
AGN-PC-0MVS4W: inhibitor of THRB
CHEMBL561648: inhibitor of THRB
CHEMBL237035: inhibitor of THRB
epoxy-ketone, 8g: inhibitor of THRB
SureCN4267050: agonist of THRB
1-(4-hexylphenyl)-3-(propylamino)propan-1-one: inhibitor of THRB
CHEMBL561245: inhibitor of THRB
CHEMBL561850: inhibitor of THRB, KCNH2
3-(dimethylamino)-1-(4-hexylphenyl)propan-1-one: inhibitor of THRB, THRA
4-hexylphenyl propiolate: inhibitor of THRB, THRA
3-bromo-1-(4-hexylphenyl)propan-1-one: inhibitor of THRB, THRA
Substituted Acrylamide, 7b: inhibitor of THRB, THRA
SureCN4895878: inhibitor of THRB, THRA
beta-Aminophenylketone, 3e: inhibitor of THRB, THRA
MB-07344: inhibitor of THRB, THRA
3-(dibutylamino)-1-(4-hexylphenyl)propan-1-one: inhibitor of THRB, THRA
benzyl derivative, 8: inhibitor of THRB, THRA
CHEMBL237601: inhibitor of THRB, THRA
Detrothyronine: inhibitor of THRB, THRA
AGN-PC-0NGROV: inhibitor of THRB, THRA
(E)-1-(4-heptylphenyl)but-2-en-1-one: inhibitor of THRB, THRA
Triglyme: inhibitor of TKT, FYN
CRX-526: inhibitor of TLR4
Resatorvid: antagonist of TLR4; drug s of TLR4
CHEMBL458612: inhibitor of TLR4
ERITORAN: inhibitor of TLR4
3-hydroxymyristate: inhibitor of TLR4, LY96
1-DOCOSANOL: agonist of TLR7; drug s of TLR7
